D3 vitamins binding
Rattus norvegicus, Gene Ontology annotations

Binding to D3 vitamins.

Identifier: GO:1902271
Parent terms: is a vitamin D binding
Child terms with annotated genes: calcitriol binding (1); calcidiol binding (1)
Aspect: molecular function
Evidence codes: ISO sequence orthology

Genes annotated directly (1):
- Cyp2r1 (cytochrome P450, family 2, subfamily r, polypeptide 1): enables, ISO

Further genes annotated to more specific terms (2):
Gc, Vdr
